Organism: Mus musculus
Source: Mouse Genome Informatics, Mammalian Phenotype annotations of single-gene genotypes

Genes whose perturbation gives this phenotype (40):
- Acp2 (acid phosphatase 2, lysosomal): Acp2<tm1Psa>/Acp2<tm1Psa> PMID:9228031
- Pstpip1 (proline-serine-threonine phosphatase-interacting protein 1): Pstpip1<em1(IMPC)Ccpcz>/Pstpip1<em1(IMPC)Ccpcz>
- Kif1b (kinesin family member 1B): Kif1b<tm1Noh>/Kif1b<tm1Noh> PMID:11389829
- Nsun2 (NOL1/NOP2/Sun domain family member 2): Nsun2<tm1a(EUCOMM)Wtsi>/Nsun2<tm1a(EUCOMM)Wtsi> PMID:24652767
- Thbs1 (thrombospondin 1): Thbs1<tm1Hyn>/Thbs1<tm1Hyn> PMID:9486968
- sb (stub): sb/sb
- Hapln1 (hyaluronan and proteoglycan link protein 1): Hapln1<tm1Nid>/Hapln1<tm1Nid> PMID:9988279
- Prss35 (serine protease 35): Prss35<em1(IMPC)Ccpcz>/Prss35<em1(IMPC)Ccpcz>
- Krtap8-1 (keratin associated protein 8-1): Krtap8-1<em1(IMPC)Ccpcz>/Krtap8-1<em1(IMPC)Ccpcz>
- Dll3 (delta like canonical Notch ligand 3): Dll3<pu>/Dll3<pu>
- Nfix (nuclear factor I/X): Nfix<tm1Aes>/Nfix<tm1Aes> PMID:17353270
- Mmp14 (matrix metallopeptidase 14 (membrane-inserted)): Mmp14<tm1Hbh>/Mmp14<tm1Hbh> PMID:10520996
- Sms (spermine synthase): Sms<tm1a(EUCOMM)Wtsi>/Y PMID:23870131; Sms<tm1a(EUCOMM)Wtsi>/Y PMID:24652767
- Jsr (jumbled spine and ribs): Jsr/Jsr<+>
- Col10a1 (collagen, type X, alpha 1): Col10a1<tm1Bhr>/Col10a1<tm1Bhr> PMID:10811836
- Mbnl2 (muscleblind like splicing factor 2): Mbnl2<Gt(RRK149)Byg>/Mbnl2<Gt(RRK149)Byg> PMID:18213585
- Runx3 (runt related transcription factor 3): Runx3<tm1Yg>/Runx3<tm1Yg> PMID:12093746
- Btbd7 (BTB domain containing 7): Btbd7<em1(IMPC)Ccpcz>/Btbd7<em1(IMPC)Ccpcz>
- Smg9 (SMG9 nonsense mediated mRNA decay factor): Smg9<tm1b(EUCOMM)Wtsi>/Smg9<tm1b(EUCOMM)Wtsi>
- Arg2 (arginase type II): Arg2<em1(IMPC)Ccpcz>/Arg2<em1(IMPC)Ccpcz>
- Neu1 (neuraminidase 1): Neu1<tm1Adz>/Neu1<tm1Adz> PMID:12023988
- Pitx2 (paired-like homeodomain transcription factor 2): Pitx2<tm1Rsd>/Pitx2<tm1Rsd> PMID:10499586
- Brinp3 (bone morphogenetic protein/retinoic acid inducible neural specific 3): Brinp3<em1(IMPC)Ccpcz>/Brinp3<em1(IMPC)Ccpcz>
- dup (dumpy-Oda): dup/dup
- Chd2 (chromodomain helicase DNA binding protein 2): Chd2<Gt(RRBO46)Byg>/Chd2<+> PMID:19137022
- Rnf14 (ring finger protein 14): Rnf14<em1(IMPC)Ccpcz>/Rnf14<em1(IMPC)Ccpcz>
- Sh3pxd2b (SH3 and PX domains 2B): Sh3pxd2b<Gt(GST_1527_E5)Lex>/Sh3pxd2b<Gt(GST_1527_E5)Lex> PMID:20137777
- Vcpip1 (valosin containing protein (p97)/p47 complex interacting protein 1): Vcpip1<em1Zlou>/Vcpip1<em1Zlou> PMID:32649882
- Sprtn (SprT-like N-terminal domain): Sprtn<tm1Yjm>/Sprtn<tm1Yjm> PMID:25501849
- Uncx (UNC homeobox): Uncx<tm1Akis>/Uncx<tm1Akis> PMID:10804169
- srt: srt/srt PMID:11818962
- Prss21 (serine protease 21): Prss21<em1(IMPC)Ccpcz>/Prss21<+>
- Mbd1 (methyl-CpG binding domain protein 1): Mbd1<em1(IMPC)Wtsi>/Mbd1<em1(IMPC)Wtsi>
- Clp1 (CLP1, cleavage and polyadenylation factor I subunit): Clp1<tm1.1Pngr>/Clp1<tm1.1Pngr> PMID:23474986
- Acan (aggrecan): Acan<cmd>/Acan<+> PMID:9192671
- Krt27 (keratin 27): Krt27<em1(IMPC)Ccpcz>/Krt27<em1(IMPC)Ccpcz>
- Zc3h8 (zinc finger CCCH type containing 8): Zc3h8<em1(IMPC)Ccpcz>/Zc3h8<+>
- Flnb (filamin, beta): Flnb<skm2>/Flnb<skm2> PMID:23979929; Flnb<tm1Vshn>/Flnb<tm1Vshn> PMID:17510210
- Enpp1 (ectonucleotide pyrophosphatase/phosphodiesterase 1): Enpp1<em1(IMPC)Ccpcz>/Enpp1<em1(IMPC)Ccpcz>
- Mecom (MDS1 and EVI1 complex locus): Mecom<tm1Aspe>/Mecom<tm1Aspe> PMID:24316420

Further genes annotated to more specific terms (16):
- Fstl1 (follistatin-like 1)
- Cisd2 (CDGSH iron sulfur domain 2)
- Clec3b (C-type lectin domain family 3, member b)
- Arhgap1 (Rho GTPase activating protein 1)
- Sqstm1 (sequestosome 1)
- Hat1 (histone aminotransferase 1)
- Lncpint (long non-protein coding RNA, Trp53 induced transcript)
- Tusc2 (tumor suppressor 2, mitochondrial calcium regulator)
- Dnaaf5 (dynein, axonemal assembly factor 5)
- Sirt6 (sirtuin 6)
- Bub1b (BUB1B, mitotic checkpoint serine/threonine kinase)
- Hip1 (huntingtin interacting protein 1)
- Rbm38 (RNA binding motif protein 38)
- Col5a2 (collagen, type V, alpha 2)
- Trp53 (transformation related protein 53)
- Lmna (lamin A)

Phenotype: lordosis
anteriorly convex curvature of the spine
Identifier: MP:0000162
Synonyms: saddle back
Parent terms: is a abnormal spine curvature
Child terms with annotated genes: lordokyphosis (18)
